GO term: meiotic spindle midzone
Species: Mus musculus
Database: Gene Ontology annotations
Description: The area in the center of the meiotic spindle where the spindle microtubules from opposite poles overlap.
Identifier: GO:1990385
Parent terms: is a spindle midzone; part of meiotic spindle
Aspect: cellular component
Evidence codes: IBA biological aspect of ancestor; IDA direct assay

Genes annotated directly (2):
- Aurkc (aurora kinase C): located in, IDA (part of oocyte; existence starts and ends during meiotic anaphase I) PMID:21558374
- Incenp (inner centromere protein): is active in, IBA
